Bipolar Disorder_frontal cortex_GSE5388
Homo sapiens, Harmonizome dataset GEO Signatures of Differentially Expressed Genes for Diseases

Study: GSE5388
Link: http://www.ncbi.nlm.nih.gov/geo/query/acc.cgi?acc=GSE5388
Set type: disease perturbation
Association: gene-disease associations by differential expression of gene following disease perturbation
Measurement: gene expression by microarray

Increased expression (300):
CDC42SE2, RNF32, PROCA1, FMO3, RSU1, EHF, IL26, ZNF480, TNKS, NEK2, BTC, ZNF813, RPS4X, KDM4D, KLRC4, RFPL1, TUT4, SMARCAL1, CD8B, TTF2, HCG4, KIF14, ATP7A, PRMT2, LRAT,
BPESC1, OR7E2P, PRSS23, NXPE3, AANAT, EEF1G, BCOR, CEP135, LOC389906, AJAP1, MYO15A, RPL17, N4BP3, COPZ2, TRIM65, IQCH, SMG1, KLHL23, RAB40A, FCER1A, WT1, CEP250, THAP9, HUWE1, MAGEB4,
MTMR3, FABP3P2, SGCD, ZNF107, RPL19, WDR77, MAP2K5, ZFP30, INPP5B, BCL9, UNC5D, OMP, LINC00115, CATSPERB, EZH2, MAP3K8, ZNF74, FAM90A1, DSC2, MLLT10, SOX3, UNC93A, RPL13P5, ANGEL1, LDAH,
FRK, HIVEP3, TFIP11, SLC24A1, SNAI1, ZNF75D, SMAD5, VEZT, ABCC9, SVIL, TRAK1, ZNF468, LAMA2, TRIM5, NR1H4, STK17A, CEACAM8, FBXO5, ARHGAP11A, RPL35P8, PRKY, LRTM1, CBFA2T2, SLC4A10, CD247,
GRM1, ZNF267, BMAL2, LINC00472, GUCA2B, MGAM, NMB, STK4, TAF1, VDR, RAB27B, PIWIL1, PFDN1, TOM1L2, VGLL3, ZNF140, RPL7A, KIAA0586, RAP2B, CD68, RREB1, TEX14, NCOR1, FPR2, RPL12,
UBE2I, NFE2L3, IFNA16, TTC12, DRD3, CCL23, CYP2B6, GATA3, ARHGEF28, BDH1, KIAA0087, EPOR, UBE2D1, SF3B2, DNAAF5, RPL28, TMEM38B, FCHSD2, TSNAXIP1, KLHL7, KLRG1, RAD51AP1, FBXO22, RNASE4, HPR,
BNIP1, OXSR1, RBMY1A1, SMTN, C1QL1, CASP9, HOXD4, FGF7, RPS15, LAMA4, NREP, BPNT1, AP3B1, DDC, BACH1, CASP6, TXLNG, PARP16, SCPEP1, TMEM220, FABP4, CYP20A1, RPLP0, CPS1-IT1, ZNF750,
FARS2, ARNT, OIP5, TTPA, FOXJ2, TBC1D5, MBIP, POLR2D, FAP, B4GALT1, ST20, RPL5, RPL13A, FLVCR2, ASPM, FOXE3, MATCAP2, NPAT, SH2D3C, IBTK, CHST4, PRDM13, CNOT1, CXXC4, CLIC5,
SULT2A1, MAB21L1, BCAP29, MKS1, KATNIP, H2BC11, HSD17B8, DGUOK, KLHL18, SNRPC, ZNF223, ROR2, MTSS1, AADAC, RERE, HUS1, CHIA, ACVR1B, DIDO1, IGHG1, RPS6KB1, RRN3, HS3ST3B1, RPS14, KIF16B,
SLC6A2, POLR3G, AR, CARD8, PRPS1L1, NR2C2, LILRA6, PMAIP1, FOXD1, RPL35A, ABHD10, AFM, LGALS4, SLIT3, LRRC41, ZNF277, AIRIM, ULK4, NEUROD2, CYP2R1, MS4A3, PLA2G2A, GNL3LP1, PPARG, SLC19A3,
RARRES1, TMOD3, RP2, BCAR3, AVL9, ZNF81, CCDC93, IQCE, TAS2R1, THPO, MED8, VSIG10, CBLL1, CAPZA1, MAGIX, PIGZ, ZNF550, GNRH1, RDH8, ZNF551, C22orf46P, LALBA, NUSAP1, ABCA4, DLX5,
C9orf78, RPGRIP1L, C7orf25, MDC1, FZD5, PGCKA1, POGLUT2, RECQL, ITSN2, BTN2A2, RPA4, ACP3, RPL10, EN1, RAG2, INTS15, RBM12B, SGK2, ADCK2, CD1D, MSMB, RLBP1, PTPN2, PGC, KRT6B

Decreased expression (300):
NAA16, H2BC8, PRIM2, METTL8, ZBTB33, PTTG2, TOP2A, SEMG2, ZNF45, EXOSC2, L2HGDH, PTH, MED18, TMX4, LAMB4, BMP2, H4C8, GSC2, GRM8, HPS1, WARS2, H3C7, SULF1, DGKE, ARHGAP26,
ADCY2, MAF, ZNF506, TEX12, TUBD1, RNF24, NAG18, RRP8, POU1F1, USP53, UCP1, PFDN6, CEACAM4, MMP3, YARS2, MAGI1, ALK, RDH11, A4GNT, KNG1, CYP4F3, PDE6C, NACA4P, OSGEPL1, ADAM3A,
PDCL, ALG3, KIF18A, IKBKB, MYH1, PTPRJ, NUP88, TAF1A, ATXN7L1, CD36, CNOT4, CWC25, RPS29P28, MOCS3, CCDC157, STEAP4, GGA2, PCNX1, GNAL, TFPI2, SOX30, TNFAIP1, C7orf33, SMNP, GRB10,
PWWP2A, PTGFR, GABPA, PART1, RPL41, NT5DC1, NR1I3, TNFSF10, CPN1, BTF3P11, MTM1, AKAP6, DPP4, ZFP64, OR7E156P, MAGEC1, GAS1, ATM, CCDC198, USP6NL, C5AR1, MYH4, MDM4, RASSF8, NSMCE2,
RAB22A, CATR1, CALHM2, PCNAP3, RAC1, CALHM6, TSFM, ENTPD4, MUC7, GPR85, ITGBL1, PIGC, GFRA3, APBB1IP, PLD1, LCP2, IGF2BP3, CRTAM, MILR1, MYO1F, GTPBP10, FGL2, RASAL2, TMEM53, APOF,
HEATR3, MKLN1, MLX, RAD51B, MED14, TRBC1, NIBAN1, GMFG, CD300C, CD300LB, BTBD7, RABL2A, SRD5A3, DNAI2, EGF, SAP30L, TMA16, RARB, WNT4, EWSR1, KCNK5, PTEN, NCF4, LIN7A, CLPB,
RIF1, RFC1, APOA2, CYSLTR1, IGSF1, SYNPO2L, KIAA0408, MUC4, IL7, HTR1D, PRTN3, MEOX2, BCAT1, TAC3, PTPN14, CKLF, MAN1A2, SPRY4, JCHAIN, CD244, WNT6, DGCR8, CYP24A1, SCN9A, CENPF,
NEB, PIAS2, SPAG11B, PIK3C3, SLC22A24, TAS2R7, ARL4D, THG1L, GNGT1, TMPRSS11E, ADGB, SKAP1, LRIT1, RPS15A, EIF2B1, PLN, FGF6, ZNF549, MAB21L2, KDM6B, SRP68, CKAP5, RAC2, IGFBP1, EPHA3,
CYP39A1, CENPN, GPR65, ELF4, PMCHL1, EBF2, TLR7, ZNF492, MYCT1, HEXA-AS1, PCYT1A, ABCB11, SLC25A42, TLR1, BTN3A2, SEC23IP, TNFSF8, DUSP4, APPBP2, PDAP1, STIMATE, GUF1, TLK1, IL6R, ALDH3B2,
VWCE, PPARA, ZNF484, DOCK2, AK4, SLC12A1, ICA1, CDT1, FGF20, HERC3, ZNF276, COX5AP1, ZNF80, HOOK1, TNP2, RPP38, MDM2, STX3, CLTA, EIF4G2, AVPR1A, SPRED2, EHHADH, XRCC4, TEP1,
LTBP1, ZNF33B, MAP3K3, ZNF7, NUMB, POLDIP3, IL10RA, THNSL1, GPX2, QRSL1, ZFX, CDKL1, ATF7IP, ZNF180, DBF4B, CRTAC1, NALF1, ZBTB35, INCENP, TMEM245, SLC6A9, RIT1, VGLL1, ABCB7, CASP2,
DHX9, LCMT2, KPTN, CIITA, OTULINL, RORC, SEMA3A, SNW1, NIPA2, SSX1, PCYT1B, KIAA0040, SLC5A12, CRP, CAPN10, LRRC37A4P, PLSCR2, ALOX12, ARF1P1, HNRNPA3P1, HPGD, DHFR, GNLY, F9, TM4SF5
